Organism: Homo sapiens
Source: CellMarker 2.0
Tissue: Blood
Condition: Intrahepatic Cholangiocarcinoma

Marker genes (2):
- CD33 (CD33 molecule): experiment (PMID 34387870)
- ITGAM (integrin subunit alpha M): experiment (PMID 34387870)

Cell type: Myeloid derived suppressor cell (MDSC), Blood, Intrahepatic Cholangiocarcinoma
Cell Ontology: CL:0000889
Papers: CAFs shape myeloid-derived suppressor cells to promote stemness of intrahepatic cholangiocarcinoma through 5-lipoxygenase. Hepatology (Baltimore, Md.) 2021 (PMID 34387870)
